ClinVar Gene-Phenotype Associations
Organism: Homo sapiens
Source: Harmonizome
SNP-phenotype associations curated by ClinVar users from various sources

## Mental retardation, autosomal dominant 28
Genes: ADNP

## Mucolipidosis III Gamma
Genes: GNPTG

## Mental retardation, autosomal recessive 38
Genes: HERC2

## Congenital muscular dystrophy-dystroglycanopathy with brain and eye anomalies, type A10
Genes: RXYLT1

## Cowden syndrome
Genes: PTEN

## Hypomyelination with brainstem and spinal cord involvement and leg spasticity
Genes: DARS1

## Hyperekplexia 2
Genes: GLRB

## Ovarian hyperstimulation syndrome
OMIM mapping confirmed by DO. [SN]. (Human Disease Ontology, DOID_5425)
Genes: FSHR

## Microphthalmia, isolated 2
Genes: VSX2

## Glaucoma 1, open angle, F
Genes: ASB10

## Stickler syndrome, type 5
Genes: COL9A2

## Neuropathy, congenital hypomyelinating, autosomal dominant
Genes: MPZ

## Interstitial nephritis, karyomegalic
Genes: FAN1

## Infantile neuroaxonal neurodegeneration with facial dysmorphism
Genes: NALCN

## Cerebral dysgenesis, neuropathy, ichthyosis, and palmoplantar keratoderma syndrome
Genes: SNAP29

## Knobloch syndrome 1
Genes: COL18A1

## Glutaryl-CoA oxidase deficiency
Genes: SUGCT

## Bloom syndrome
OMIM mapping confirmed by DO. [SN]. (Human Disease Ontology, DOID_2717)
Genes: BLM

## Gaze palsy, familial horizontal, with progressive scoliosis
Genes: ROBO3

## Meckel syndrome type 1
Genes: MKS1

## Vitreoretinopathy with phalangeal epiphyseal dysplasia
Genes: COL2A1

## Autosomal recessive Dejerine-Sottas syndrome
Genes: PMP22, PRX

## Congenital muscular dystrophy-dystroglycanopathy with mental retardation, type B14
Genes: GMPPB

## Ceroid lipofuscinosis, neuronal, 8, northern epilepsy variant
Genes: CLN8

## Melnick-Fraser syndrome
Genes: EYA1, SIX1

## Short stature, idiopathic, X-linked
Genes: SHOX

## Walker-Warburg congenital muscular dystrophy
Genes: POMT1

## Nystagmus 6, congenital, X-linked
Genes: GPR143

## Megaloblastic anemia due to dihydrofolate reductase deficiency
Genes: DHFR

## Biotinidase deficiency
A multiple carboxylase deficiency that involves a deficiency in biotinidase. (Human Disease Ontology, DOID_856)
Genes: BTD

